GO term: RNA lariat debranching enzyme activity
Species: Danio rerio
Database: Gene Ontology annotations
Description: Catalysis of the hydrolysis of branched RNA structures that contain vicinal 2'-5'- and 3'-5'-phosphodiester bonds at a branch point nucleotide.
Identifier: GO:0008419
Parent terms: is a RNA endonuclease activity producing 5'-phosphomonoesters, hydrolytic mechanism
Aspect: molecular function
Evidence codes: IBA biological aspect of ancestor; IEA electronic annotation; ISS sequence or structural similarity

Genes annotated directly (1):
- dbr1 (debranching RNA lariats 1): enables, ISS; IBA; IEA
